Organism: Homo sapiens
Source: GenCC gene-disease validity submissions

Genes (1):
- POC1B (POC1 centriolar protein B): definitive (autosomal recessive, ClinGen) PMID:24945461 PMID:25018096; strong (autosomal recessive, Labcorp Genetics (formerly Invitae)) PMID:20008567 PMID:24945461; definitive (autosomal recessive, G2P) PMID:24945461 PMID:25018096; strong (autosomal recessive, PanelApp Australia) PMID:24945461 PMID:25018096

Disease: cone-rod dystrophy 20
Identifier: MONDO:0014427
